Breast_Harvell08_298genes
Homo sapiens, GeneSigDB

Supplemental Table 3.  Genes regulated by TAM in the same manner as E

Tissue: Breast
Study organism: Human
Platform: affy_U133Plus2
Source paper: PMID 18338247, SuppTable31

Genes (212):
ABAT, ABHD3, AC004967.7, AC016683.6, AC097381.1, AC124303.3, ADAMTS2, AF042090.2, AKT2, ANKHD1, AP2A1, APBB2, APOE, AR, AREG, ARHGAP12, ATAD3B, ATG3, ATP5PB, ATP6V0D2, ATP8B2, BATF2, BBOX1, BIVM, BRWD3,
C14orf93, C1GALT1, C6orf141, CA12, CABIN1, CABP4, CAMK2D, CARD9, CCDC170, CCL19, CCL5, CLDN11, CLDN8, CMPK2, CNTNAP3B, COL1A1, COL22A1, COL27A1, COL5A2, CORO1A, CPEB3, CPM, CTD-2192J16.17, CTD-3233P19.1, CUL4A,
CX3CR1, CYP7B1, DHX34, DIP2C, DNAH14, DSCAM, DST, ECPAS, EFNB2, ELL2, ELP1, ENPEP, ENPP2, EPB41, EREG, ESR1, ETV7, FBXO24, FBXO9, FCGR3B, FOXA1, GART, GGA2, GNG4, GPC4,
HABP4, HLA-DRB3, HLA-G, HLA-J, HMGA1, IFI16, IFNL2, IFT70A, IGFBP5, INSL4, KCNMA1, KITLG, LDLRAD4, LGALS4, LIMK2, LIN7A, LMO3, LMO4, LRPPRC, MATR3, MCF2L2, MEGF9, MFAP3, MGLL, MIR99AHG,
MMP16, MRPL30, MTF1, MUCL1, MYC, MYL11, MYLK, MYO5A, NFX1, NOXO1, NPEPPS, NR2F1, NUMB, OAS1, OASL, OLFM1, OTUD4, PAPPA, PAPSS2, PAX3, PCDHB5, PDE3B, PDLIM5, PFKFB3, PGK1,
PHF21A, PHLDB2, PHYHIPL, PLEKHS1, PLPP3, POSTN, POU2AF3, POU3F1, PPIE, PPIL6, PPM1K, PPP2CA, PRDM5, PROCA1, PSG1, PSMB4, PTH2, RAD51D, RHOQP2, RIN3, RMND1, RNF11, RP1-101G11.2, RP1-224A6.3, RP11-1026M7.2,
RP11-368J21.2, RP11-474D1.2, RP11-983C2.2, RPL31, RSAD2, RTP4, SACK1A, SALL1, SAMD13, SAMHD1, SATB1, SCAMP1, SCARA3, SEC62, SEMG1, SERPINB8, SHISA2, SLC15A1, SLC24A3, SLC40A1, SLC4A4, SNX25, SPARC, SSX4B, ST6GALNAC5,
STEAP3, STEAP4, STK4, STXBP4, SUSD2, SYN2, SYNCRIP, TARS1, TEAD2, TENT5A, TEX15, TMEM121, TMEM67, TRANK1, TRPM7, TSPAN32, TSR1, TTC3, TTLL3, TYRP1, U2, UGT1A1, UQCRC2, USF3, USH1G,
VAPA, WDFY3, WNT5A, XKR4, ZAR1, ZFP28, ZGRF1, ZNF175, ZNF233, ZNF326, ZNF711, ZNF718
